ASPACYTARABINE
Homo sapiens, Probes & Drugs

Targets (11):
- POLA1 (DNA polymerase alpha 1, catalytic subunit): inhibitor; drug target
- POLA2 (DNA polymerase alpha 2, accessory subunit): inhibitor; drug target
- POLD1 (DNA polymerase delta 1, catalytic subunit): inhibitor; drug target
- POLD2 (DNA polymerase delta 2, accessory subunit): inhibitor; drug target
- POLD3 (DNA polymerase delta 3, accessory subunit): inhibitor; drug target
- POLD4 (DNA polymerase delta 4, accessory subunit): inhibitor; drug target
- POLE (DNA polymerase epsilon, catalytic subunit): inhibitor; drug target
- POLE2 (DNA polymerase epsilon 2, accessory subunit): inhibitor; drug target
- POLE3 (DNA polymerase epsilon 3, accessory subunit): inhibitor; drug target
- PRIM1 (DNA primase subunit 1): inhibitor; drug target
- PRIM2 (DNA primase subunit 2): inhibitor; drug target
